Organism: Homo sapiens
Source: Enrichr library DSigDB
Set type: genes related to a drug: targets, kinase assay hits, perturbation signatures and literature links
Resource: http://tanlab.ucdenver.edu/DSigDB/DSigDBv1.0/

Genes (64):
MMP2 MAPK9 MMP7 MMP9 IL6 TRPC5 MPO RPS6KA1 MAP2K1 CXCR4 NFE2L2 HSD17B10 MAPK3 PRKCA MGMT POLK SULT1A1 MAPK1 AKT1 APOB CDKN1B PRKDC GAPDH XIAP RHOB
TDP1 CASP3 ABCB1 PTGS2 TP53 IKBKB SNCA GABPA MAPK8 BCR RAC1 KDM4E LDLR RHOA BCL2 TNF CXCL8 CCNE1 FASLG GRB2 ABL1 VEGFA CHUK ATM NFKBIB
ALDH1A1 CDKN1A BAX EHMT2 MAPT RPS6KA5 VDR HPGD RELA CYCS CDC42 CASP8 ATR GLS

Set: Gallic acid CTD 00006020
